NRSN2 (Homo sapiens): relations recorded in MSigDB transcription factor motif sets

NRSN2 has its expression controlled by ESR1; ESRRA; RFX1; RORA; SF1.